Organism: Candida tropicalis MYA-3404
Source: Gene Ontology annotations
Aspect: biological process
Evidence codes: IEA electronic annotation

Genes annotated directly (3):
- PSD2: acts upstream of or within, IEA
- PSD1: acts upstream of or within, IEA
- CHO1 (CDP-diacylglycerol-serine O-phosphatidyltransferase): acts upstream of or within, IEA

GO term: phosphatidylserine biosynthetic process
The chemical reactions and pathways resulting in the formation of phosphatidylserines, any of a class of glycerophospholipids in which the phosphatidyl group is esterified to the hydroxyl group of L-serine.
Identifier: GO:0006659
Synonyms: phosphatidylserine anabolism; phosphatidylserine biosynthesis; phosphatidylserine formation; phosphatidylserine synthesis
Parent terms: is a phosphatidylserine metabolic process; is a modified amino acid biosynthetic process; is a glycerophospholipid biosynthetic process
